Organism: Homo sapiens
Source: GenCC gene-disease validity submissions

Genes (1):
- NXN (nucleoredoxin): moderate (autosomal recessive, Ambry Genetics); strong (autosomal recessive, Labcorp Genetics (formerly Invitae)) PMID:29276006 PMID:32954672; strong (autosomal recessive, PanelApp Australia) PMID:29276006

Disease: robinow syndrome, autosomal recessive 2
Identifier: MONDO:0032800
